# ZNF844 (zinc finger protein 844)

Organism: Homo sapiens
Source: ChEA3 tissue library, heart
Content: genes co-expressed with the factor in samples of this tissue

Co-expressed genes (300):
SOX6, ORC4, ZNF493, SCAPER, TRPM7, THAP5, RICTOR, ZNF320, LNPEP, BRAF, HIPK3, ATM, ZNF250, NPAT, REV3L, TDRD3, ASH1L, ZNF680, ZNF570, FAM241A, ZNF440, ABCC9, ZNF780B, TMEM116, ZFP14,
METTL2B, CEP350, MYO9A, ZNF439, ZNF527, REL, CRPPA, KLF12, N4BP2L2, ZNF283, ZNF652, ZNF100, HERC1, KRABD2, TASOR, ZNF248, ALDH6A1, ZNF333, DOP1A, ZBTB43, NUDT12, POC1B, RAPGEF2, KYNU, BTBD8,
ZBTB25, SLC33A1, UBR1, CEP295, RPAP2, DNAL1, FEM1B, SYDE2, DLG2, TTC21B, ZNF791, FNIP1, VPS8, ALG11, ZNF546, ZNF426, MKLN1, MORC3, SETDB2, ZNF44, EYS, CEP192, CASP10, MYORG, TMEM45A,
FGD4, ZNF559, ZNF615, CRYBG3, SENP7, ZNF562, RASGRP3, FAM135A, PPARGC1A, ZNF91, PHC3, ZNF235, NRDE2, ZNF483, ZFYVE16, LRRC57, DMD, ZNF17, PIAS2, CEP43, SNX13, TRAF6, SPINK9, ZNF81, PURB,
INO80D, CDKL5, ZNF544, ANKAR, ZC3H12C, BIRC6, JAK2, ZNF431, ATAD2B, ZNF595, ARHGAP5, ZFX, AGO3, DDX60, CCDC144A, IKZF2, ZNF782, ATR, SPG11, WDFY3, ASB3, SFMBT2, LPP, ANK2, ZNF776,
MRE11, CFAP54, ZBTB10, TCEANC, EPB41L4A, TNNI3K, NCKAP5, MLH3, PPP1R9A, CTNNA3, EFCAB13, DENND4C, ZNF781, MRPL42, UBR2, ZNF233, HERC4, LTN1, ZNF566, MAP4K3, LNX2, THADA, DENND1B, FSD1L, CCDC7,
ZNF684, ALS2, ZNF26, USP45, ZNF429, CNKSR3, TMEM212, STK3, FRY, ZNF141, GAS2, GARRE1, BLTP1, C5AR2, ARL17B, ZNF181, ASXL2, ZNF568, CEP44, OXNAD1, CPEB3, RBMXL1, MAP3K2, PCM1, ZBTB40,
GDAP2, TRAPPC8, ZSWIM1, UBN2, ELF2, SMU1, ZNF260, SP4, MPDZ, ZSCAN30, RFTN2, AGO4, AKAP6, SCAF8, SSH2, CEP70, TNRC6B, NOPCHAP1, PLCL2, KLRD1, ZNF790, ZNF407, TUT4, TAF8, ZMAT1,
SLC25A16, TCEANC2, MIPOL1, HECW2, AKAP9, PLD1, HTN3, PSD3, RALGAPA1, CSRNP3, DYRK1A, ATE1, ADGRB3, CLK4, ZBTB44, SETX, ICA1L, STOX2, ZNF234, KLHL24, VTI1A, GADL1, CEP112, PXMP4, TMEM170B,
PCDHB13, SECISBP2L, ZNF704, SCAF11, EMSY, ZNF543, SANBR, ABHD18, AFG1L, RAPGEF6, INPP4B, CEP83, MYNN, ABCA8, SOS1, RORA, VCPIP1, HFM1, VIRMA, PDE6A, C3orf70, SAG, NPFFR1, ZNF677, APC,
HEATR5B, VWA8, ESRRG, TRMT9B, ZNF793, SCAND2P, GCNT2, SMG1P3, SLC35E3, MTPAP, DCAF16, GUCY1A2, KMT2E, PTBP2, HECTD1, SPAST, RP11-213G2.3, GTPBP10, NLRC3, BDP1, RRP8, ZNF772, GARNL3, RNF144A, SYNE2,
STRN3, MAP3K4, CCDC141, KATNAL1, BKGD, ZNF726, EP400P1, STK33, LIN7A, DENND6A, UBR3, RP11-455G16.1, ABCA5, CILK1, TRIQK, ZNF554, MTO1, RGS22, DPY19L1P1, ACAP2, C6orf163, DAAM1, PDS5B, CENPC, NEMP2
